Organism: Homo sapiens
Source: Harmonizome dataset ENCODE Transcription Factor Binding Site Profiles (part 3 of 3)
Set type: transcription factor binding site profile
Association: gene-transcription factor binding site profile associations by binding of transcription factor near transcription start site of gene in cell line
Measurement: transcription factor DNA-binding by ChIP-seq

Genes, continued:
PRKCG PRKCH PRKCI PRKCSH PRKCZ PRKD1 PRKDC PRLHR PRLR PRMT1 PRMT2 PRMT2IP PRMT3 PRMT5 PRMT6 PRMT7 PRMT9 PRND PRNT PROC PROCA1 PROKR1 PROM2 PROSER1 PRP4K
PRPF18 PRPF3 PRPF38A PRPF38B PRPF4 PRPF40A PRPF40B PRPF6 PRPH PRPS1 PRPSAP1 PRR11 PRR12 PRR13 PRR14 PRR14L PRR15 PRR16 PRR18 PRR23B PRR23C PRR32 PRR5 PRR7 PRRC2C
PRRT1 PRRT4 PRSS12 PRSS22 PRSS23 PRSS27 PRSS30P PRSS33 PRSS35 PRSS36 PRSS41 PRSS48 PRSS50 PRSS56 PRSS8 PRTG PRUNE1 PRXL2C PSCA PSD3 PSD4 PSEN2 PSENEN PSG1 PSG10P
PSG11 PSG2 PSG3 PSG4 PSG5 PSG6 PSG7 PSG8 PSG9 PSMA1 PSMA3 PSMA3-AS1 PSMA6 PSMA7 PSMB2 PSMB4 PSMB5 PSMB7 PSMB8 PSMC3IP PSMC4 PSMC5 PSMC6 PSMD1 PSMD11
PSMD12 PSMD3 PSMD4 PSMD5 PSMD6 PSMD7 PSMD8 PSMD9 PSMF1 PSMG2 PSMG3 PSMG4 PSORS1C2 PSPC1 PSRC1 PSTK PSTPIP2 PTBP3 PTCD2 PTCD3 PTDSS1 PTDSS2 PTEN PTGER2 PTGES3
PTGFRN PTGR1 PTGR2 PTGS2 PTH2R PTHLH PTK2 PTK6 PTMA PTMS PTP4A1 PTP4A2 PTPN1 PTPN11 PTPN13 PTPN14 PTPN18 PTPN21 PTPN6 PTPN7 PTPN9 PTPRA PTPRCAP PTPRD PTPRE
PTPRF PTPRJ PTPRK PTPRN2 PTPRT PTPRU PTRHD1 PTTG1IP PUDP PUF60 PUM1 PUM2 PURA PUS1 PUS7L PVRIG PWWP2A PWWP2B PXDN PXDNL PXK PXN PXT1 PXYLP1 PYCARD
PYCR3 PYGB PYGO2 PYM1 PYROXD1 PYY2 QDPR QNG1 QPCT QPCTL QRFP QRICH1 QSER1 QTGAL QTMAN QTRT1 R3HCC1 RAB11A RAB11FIP3 RAB12 RAB13 RAB14 RAB1A RAB1B RAB21
RAB23 RAB24 RAB25 RAB27A RAB2B RAB30 RAB32 RAB33B RAB34 RAB35 RAB39B RAB3A RAB3IP RAB43 RAB5A RAB5B RAB5IF RAB6A RAB7A RAB8A RAB9A RABAC1 RABEP1 RABEP2 RABGEF1
RABGGTA RABIF RAC3 RACK1 RAD1 RAD51C RAD51D RAD51L3-RFFL RAD52 RAD54B RAD54L RAD9B RADIL RAET1E RAET1K RAF1 RAI1 RALA RALB RALGAPA1 RALGAPA2 RALGAPB RALGDS RALYL RAMP1
RAN RANBP1 RANBP10 RANBP17 RANBP2 RAP2B RAP2C RAPGEF1 RAPGEF3 RAPGEF6 RARG RARS1 RASA2 RASA4 RASAL1 RASAL2 RASD1 RASEF RASGEF1A RASGEF1B RASGEF1C RASGRP1 RASGRP2 RASIP1 RASL11A
RASSF1 RASSF3 RASSF5 RASSF6 RASSF8 RAVER1 RAVER2 RB1CC1 RBBP5 RBBP6 RBBP8NL RBCK1 RBFA RBIS RBL1 RBM10 RBM11 RBM12B RBM12B-AS1 RBM15 RBM15B RBM17 RBM18 RBM19 RBM22
RBM24 RBM25 RBM3 RBM34 RBM38 RBM39 RBM4 RBM43 RBM45 RBM46 RBM47 RBM48 RBM4B RBM8A RBMS3 RBPJL RBPMS RCAN2 RCCD1 RCOR1 RCOR2 RCOR3 RCVRN RDH10 RDH13
RDH5 REEP5 REL RELCH RELL2 RELT REPS1 RERG RESF1 RET RETREG1 RETREG2 RETREG3 RETSAT REV1 REX1BD REXO1 REXO2 RFC2 RFESD RFFL RFK RFPL3 RFTN1 RFX1
RFXAP RGCC RGL2 RGMA RGMB RGPD5 RGPD8 RGS10 RGS2 RGS20 RGS3 RGS4 RGS6 RGS7BP RGS9 RHBDD2 RHBDL3 RHCG RHEB RHEBL1 RHNO1 RHOC RHOD RHOF RHOG
RHOQ RHOT1 RHOT2 RHOV RIBC1 RICTOR RIDA RIF1 RIGI RILP RILPL1 RILPL2 RIMS1 RIMS2 RIN1 RIN2 RINL RINT1 RIOK1 RIOX2 RIPK2 RIPK4 RIPOR3 RIT1 RLBP1
RLF RLIM RMC1 RMDN1 RMI1 RMRP RNASE1 RNASE4 RNASE7 RNASEH2C RND1 RND2 RND3 RNF103 RNF115 RNF121 RNF122 RNF123 RNF125 RNF126 RNF139 RNF141 RNF144A RNF146 RNF150
RNF152 RNF168 RNF17 RNF207 RNF214 RNF215 RNF216 RNF216P1 RNF224 RNF24 RNF32 RNF32-DT RNF34 RNF39 RNF40 RNF41 RNF43 RNF6 RNF7 RNFT1 RNFT2 RNLS RNPEP RNU11 RNU12
RNU4ATAC RNU5D-1 RNU5E-1 RO60 ROBO1 ROBO2 ROCK1 ROM1 ROMO1 ROR1 ROR2 RORC RP9 RP9P RPAP2 RPAP3 RPGR RPIA RPL10 RPL10A RPL10L RPL11 RPL12 RPL15 RPL18
RPL18A RPL22L1 RPL23A RPL23AP82 RPL24 RPL26 RPL26L1 RPL27 RPL30 RPL32 RPL32P3 RPL34 RPL35 RPL36 RPL36A RPL36A-HNRNPH2 RPL36AL RPL37A RPL38 RPL39 RPL39L RPL3L RPL41 RPL5 RPL7
RPL7A RPL9 RPLP0 RPLP2 RPN2 RPP14 RPP25 RPP25L RPP30 RPP40 RPRD2 RPRM RPRML RPS14 RPS15 RPS19 RPS19BP1 RPS2 RPS20 RPS21 RPS26 RPS27L RPS29 RPS3 RPS3A
RPS4X RPS5 RPS6KA1 RPS6KA5 RPS6KA6 RPS6KB1 RPS6KB2 RPS6KC1 RPSA RRAGA RRAGB RRBP1 RRH RRM2 RRM2B RRP1 RRP1B RRP9 RRS1 RSAD1 RSAD2 RSBN1 RSBN1L RSF1 RSKR
RSL24D1 RSPH1 RSPH3 RSPH4A RSPH6A RSPO2 RSRC1 RTCB RTEL1 RTEL1-TNFRSF6B RTKN RTL1 RTL10 RTL8A RTL9 RTN1 RTN3 RTN4 RTN4R RTN4RL1 RTP3 RTTN RUBCN RUBCNL RUFY1
RUFY2 RUFY4 RUNDC1 RUNDC3A RUNDC3B RUNX1T1 RUSC1-AS1 RUSC2 RUVBL2 RWDD3 RXFP3 RYBP RYR3 S100A1 S100A10 S100A11 S100A14 S100A16 S100A9 S1PR2 S1PR3 SAA3P SAAL1 SACK1D SACK1E
SACK1H SAE1 SALL4 SAMD1 SAMD10 SAMD15 SAMD4A SAMD4B SAP18 SAP30 SAP30L SAR1B SARAF SARNP SARS2 SART3 SASH1 SAT1 SATB2 SATL1 SAV1 SAXO4 SAXO5 SAXO6 SBDS
SBDSP1 SBF1 SC5D SCAF11 SCAF8 SCAI SCAMP1 SCAMP3 SCAND1 SCAP SCARA5 SCARF2 SCARNA11 SCARNA16 SCARNA2 SCARNA20 SCG2 SCGB1C1 SCGB1D2 SCGB2A1 SCGB2A2 SCMH1 SCML2 SCN2A SCN3A
SCN5A SCN8A SCN9A SCNM1 SCNN1A SCNN1G SCO1 SCO2 SCRIB SCRN2 SCUBE2 SCYL3 SDAD1 SDC1 SDC2 SDF2L1 SDF4 SDHA SDHAF1 SDHAF4 SDHAP3 SDHC SDHD SDK1 SDK2
SDR39U1 SEBOX SEC13 SEC14L1 SEC14L5 SEC22A SEC23A SEC24B SEC24B-AS1 SEC31A SEC31B SEC61A2 SEC61B SEC62 SECISBP2 SECISBP2L SEH1L SEL1L2 SELENOI SELENOM SELENON SELENOS SELENOT SELL SEMA3C
SEMA3E SEMA3F SEMA3G SEMA4B SEMA4C SEMA5A SEMA5B SEMA6A SEMA6B SENP1 SENP3 SENP3-EIF4A1 SENP5 SEPHS1 SEPHS2 SEPT5-GP1BB SEPTIN10 SEPTIN4 SEPTIN6 SEPTIN7 SEPTIN7P2 SEPTIN7P9 SERF2 SERHL2 SERINC3
SERINC4 SERP1 SERPINA3 SERPINA5 SERPINA7 SERPINB9 SERPIND1 SERPINE1 SERPINE2 SERPINI1 SERTAD1 SERTAD2 SERTAD3 SESN1 SETBP1 SETD1A SETD3 SETD7 SETDB1 SETDB2 SETMAR SEZ6L SEZ6L2 SF3A2 SF3A3
SF3B2 SF3B4 SFI1 SFMBT1 SFMBT2 SFN SFR1 SFRP4 SFSWAP SFT2D3 SFTPA1 SFTPA2 SFXN2 SFXN3 SFXN4 SFXN5 SGCE SGCZ SGF29 SGK3 SGMS1 SGO1 SGO2 SGPL1 SGPP1
SGSH SGSM2 SGSM3 SGTA SH2B1 SH2B2 SH2B3 SH2D3A SH2D4A SH2D4B SH2D5 SH2D6 SH3BGR SH3BGRL3 SH3BP5L SH3GL1 SH3GL3 SH3GLB1 SH3GLB2 SH3KBP1 SH3PXD2A SH3PXD2B SH3RF1 SH3RF3 SHANK2
SHARPIN SHB SHBG SHC1 SHC3 SHC4 SHISA9 SHOC2 SHPK SHROOM1 SIAH2 SIDT1 SIGLECL1 SIK1 SIK2 SIKE1 SIPA1 SIPA1L3 SIRT4 SIRT5 SIRT7 SIVA1 SIX1 SIX4 SIX5
SKA2 SKA3 SKI SKIC3 SKIC8 SKIL SLAIN2 SLC10A3 SLC11A2 SLC12A5 SLC12A9 SLC13A2 SLC13A5 SLC14A1 SLC14A2 SLC15A4 SLC16A1 SLC16A14 SLC16A2 SLC16A6 SLC16A9 SLC17A5 SLC18A1 SLC18B1 SLC19A1
SLC19A2 SLC1A2 SLC1A4 SLC20A1 SLC22A11 SLC22A15 SLC22A17 SLC22A23 SLC22A4 SLC22A8 SLC23A3 SLC24A3 SLC25A1 SLC25A10 SLC25A15 SLC25A17 SLC25A18 SLC25A19 SLC25A21 SLC25A22 SLC25A23 SLC25A24 SLC25A29 SLC25A30 SLC25A32
SLC25A37 SLC25A38 SLC25A39 SLC25A4 SLC25A42 SLC25A44 SLC25A45 SLC25A48 SLC25A5 SLC25A5-AS1 SLC25A51 SLC26A11 SLC26A2 SLC26A4 SLC26A5 SLC26A6 SLC27A2 SLC27A4 SLC28A2 SLC29A2 SLC29A3 SLC2A10 SLC2A11 SLC2A13 SLC2A3
SLC2A4 SLC2A4RG SLC2A8 SLC30A1 SLC30A3 SLC30A5 SLC30A9 SLC31A1 SLC31A2 SLC32A1 SLC33A1 SLC33A2 SLC34A1 SLC35B1 SLC35B2 SLC35B4 SLC35C1 SLC35E2A SLC35E3 SLC35E4 SLC35F1 SLC35F5 SLC36A1 SLC36A4 SLC37A3
SLC37A4 SLC38A10 SLC38A11 SLC38A8 SLC39A1 SLC39A11 SLC39A13 SLC39A14 SLC39A8 SLC39A9 SLC43A2 SLC44A1 SLC45A3 SLC46A1 SLC46A2 SLC46A3 SLC48A1 SLC4A10 SLC4A1AP SLC4A2 SLC4A8 SLC4A9 SLC50A1 SLC52A2 SLC52A3
SLC5A10 SLC5A3 SLC5A5 SLC60A1 SLC60A2 SLC61A1 SLC66A1LP SLC66A3 SLC67A2 SLC6A1 SLC6A17 SLC6A4 SLC6A6 SLC6A8 SLC7A1 SLC7A11 SLC7A2 SLC7A6 SLC7A6OS SLC7A7 SLC8A3 SLC9A1 SLC9A2 SLC9A4 SLC9A5
SLC9A7 SLC9A8 SLC9B2 SLC9C1 SLCO3A1 SLCO4C1 SLEAR SLF1 SLFN5 SLFNL1 SLIRP SLIRP-OT1 SLIT1 SLIT3 SLITRK2 SLITRK3 SLITRK5 SLITRK6 SLMAP SLMO2-ATP5E SLTM SLURP1 SLX4IP SMAD1 SMAD2
SMAD3 SMAD6 SMAGP SMARCA1 SMARCA2 SMARCC2 SMARCD1 SMC1A SMC2 SMC4 SMCO4 SMCP SMG7 SMG7-AS1 SMG8 SMIM11 SMIM12 SMIM13 SMIM14 SMIM29 SMIM3 SMIM45 SMIM5 SMIM7 SMIM8
SMNDC1 SMOC1 SMPD2 SMPD4 SMPDL3A SMPDL3B SMPX SMS SMTN SMTNL2 SMUG1 SMYD3 SMYD5 SNAI1 SNAI2 SNAI3 SNAP25 SNAPC1 SNAPC2 SNAPC3 SNAPC4 SNAPC5 SNAPIN SNAR-C4 SNAR-D
SNAR-E SNAR-F SNAR-G1 SNAR-G2 SNAR-H SNAR-I SNHG11 SNHG12 SNHG20 SNHG4 SNHG5 SNHG7 SNHG9 SNORA10 SNORA13 SNORA14A SNORA16A SNORA17A SNORA17B SNORA24 SNORA33 SNORA37 SNORA44 SNORA50C SNORA52
SNORA56 SNORA6 SNORA61 SNORA64 SNORA70 SNORA71D SNORA71E SNORA74B SNORA78 SNORA7A SNORA80B SNORA84 SNORD100 SNORD101 SNORD104 SNORD111B SNORD119 SNORD124 SNORD126 SNORD139 SNORD15A SNORD1C SNORD22 SNORD24 SNORD26
SNORD27 SNORD28 SNORD29 SNORD30 SNORD31 SNORD32A SNORD33 SNORD34 SNORD35A SNORD36A SNORD36C SNORD42B SNORD48 SNORD4A SNORD4B SNORD50A SNORD50B SNORD52 SNORD54 SNORD59A SNORD60 SNORD74 SNORD75 SNORD8 SNORD83A
SNORD83B SNORD95 SNORD96A SNRK SNRNP35 SNRNP40 SNRNP48 SNRPB2 SNRPC SNRPD1 SNRPD2 SNRPD3 SNRPE SNRPF SNTA1 SNTG1 SNW1 SNX1 SNX10 SNX11 SNX13 SNX15 SNX16 SNX17 SNX18
SNX19 SNX2 SNX21 SNX27 SNX29 SNX3 SNX30 SNX33 SNX5 SNX7 SNX8 SOAT1 SOCS1 SOCS2 SOCS3 SOCS4 SOCS5 SOD2 SOD3 SOFU1 SOHLH1 SORCS1 SORCS2 SORD SORL1
SORT1 SOS1 SOST SOWAHC SOX11 SOX12 SOX13 SOX18 SOX2 SOX3 SP1 SP2 SP4 SP5 SP9 SPACDR SPAG1 SPAG17 SPAG4 SPAG8 SPAG9 SPART-AS1 SPAST SPATA13 SPATA17
SPATA2 SPATA20 SPATA24 SPATA2L SPATA31E1 SPATA6L SPATA7 SPATS2 SPATS2L SPC25 SPDEF SPDL1 SPECC1 SPEF1 SPEF2 SPEG SPG11 SPG7 SPHK1 SPHK2 SPI1 SPICE1 SPIDR SPIN1 SPINDOC
SPINK2 SPINK7 SPINT1 SPINT2 SPIRE1 SPMIP4 SPNS1 SPO11 SPOCD1 SPOCK1 SPOP SPOPL SPP1 SPR SPRED1 SPRED2 SPRING1 SPRR1B SPRR2A SPRR2B SPRR2D SPRR2F SPRY1 SPRY4 SPRYD3
SPRYD4 SPRYD7 SPSB1 SPSB2 SPSB4 SPTB SPTLC2 SPTLC3 SPTSSB SQLE SQOR SRBD1 SRC SRCIN1 SRD5A1 SRD5A3 SREBF1 SREK1IP1 SRF SRFBP1 SRGAP1 SRGAP3 SRM SRP19 SRP54
SRP9 SRPK2 SRPK3 SRPX SRRM1 SRRM3 SRRM4 SRRM5 SRRT SRSF1 SRSF10 SRSF2 SRSF3 SRSF4 SRSF8 SRSF9 SRXN1 SS18L1 SSBP1 SSBP2 SSBP4 SSH2 SSMEM1 SSNA1 SSTR5
SSU72 SSX2IP SSX5 ST13P4 ST3GAL2 ST3GAL5 ST3GAL6 ST6GAL1 ST6GALNAC2 ST6GALNAC4 ST6GALNAC5 ST8SIA1 ST8SIA4 STAB2 STAG1 STAG2 STAG3L4 STAM2 STAMBP STAMBPL1 STARD10 STARD3NL STARD7 STARD8 STAT1
STAT6 STAU1 STAU2 STBD1 STC2 STEAP1 STEAP1B STEAP2 STEAP3 STIM1 STIM2 STING1 STIP1 STK10 STK11 STK17A STK17B STK25 STK26 STK3 STK32B STK38 STK39 STK4 STMN1
STMP1 STN1 STOML1 STON1 STON1-GTF2A1L STOX1 STPG1 STPG2 STRA13 STRA6 STRA8 STRADA STRIP2 STT3B STUB1 STUM STX10 STX11 STX16 STX16-NPEPL1 STX17 STX2 STX3 STX8 STXBP1
STXBP3 STXBP4 STYK1 STYXL1 SUCO SUDS3 SUFU SUGCT SUGP1 SUGP2 SUGT1 SUGT1P3 SULF2 SULT1A2 SULT2B1 SULT6B1 SUMF2 SUMO2 SUN1 SUN5 SUOX SUPT3H SUPT4H1 SUPT7L SURF1
SURF2 SUSD2 SUSD6 SVIL SVIP SWAP70 SYAP1 SYBU SYCE3 SYK SYMPK SYNDIG1 SYNE2 SYNE4 SYNGAP1 SYNJ2 SYNM SYNPO2 SYNRG SYPL1 SYS1 SYS1-DBNDD2 SYT1 SYT12 SYT17
SYT7 SYT8 SYTL2 SYTL4 TAB1 TACR1 TACR3 TADA1 TAF10 TAF12 TAF13 TAF15 TAF1B TAF1C TAF3 TAF4 TAF5 TAF6L TAF7 TAFA2 TAFA3 TAFA4 TAFA5 TAFAZZIN TAGLN
TAMM41 TANC1 TARBP2 TARS2 TARS3 TAS1R1 TAS2R38 TASOR2 TATDN1 TBC1D1 TBC1D10A TBC1D10B TBC1D10C TBC1D14 TBC1D16 TBC1D17 TBC1D19 TBC1D2 TBC1D20 TBC1D21 TBC1D23 TBC1D24 TBC1D25 TBC1D2B TBC1D4
TBC1D7 TBC1D8 TBC1D9 TBC1D9B TBCA TBCB TBCC TBCE TBL1XR1 TBL2 TBPL1 TBR1 TBX1 TBX10 TBX2 TBX21 TBX3 TBX6 TCAF1 TCAF2 TCAIM TCAM1P TCAP TCEA2 TCEAL1
TCEANC2 TCERG1 TCERG1L TCF12 TCF7L1 TCFL5 TCHP TCN1 TCN2 TCP11 TCP11L2 TCTN3 TDG TDP1 TDP2 TDRD12 TDRD3 TDRD5 TDRD7 TDRKH TEAD2 TEAD4 TECPR1 TECTA TEDC1
TEDDM1 TEF TEKT2 TEKT4 TELO2 TEN1 TEN1-CDK3 TENM4 TENT5A TENT5C TERC TESC TESK1 TESMIN TEX14 TEX19 TEX22 TEX26 TEX261 TEX264 TEX35 TEX55 TFAM TFAP2C TFAP4
TFDP1 TFE3 TFEB TFF1 TFG TFPI2 TFRC TGFA TGFB1 TGFB2 TGFB3 TGFBI TGFBR2 TGIF2-RAB5IF TGM2 TGOLN2 TH THADA THAP10 THAP11 THAP2 THAP8 THBD THBS1 THBS3
THEM4 THEM6 THOC1 THOC2 THOC5 THOC7 THRAP3 THRB THSD1P1 THSD7A THUMPD1 TIGD1 TIGD2 TIGD3 TIGD4 TIGD6 TIGD7 TIMCC TIMELESS TIMM22 TIMM44 TIMM8B TIMP2 TINCR TINF2
TIPARP TIPARP-AS1 TIPE2 TIPRL TJAP1 TJP2 TK1 TK2 TLCD1 TLCD3B TLCD4-RWDD3 TLE1 TLE3 TLE5 TLL2 TLN1 TLN2 TLR1 TLR10 TLR2 TLR3 TLR5 TLR6 TM2D2 TM2D3
TM4SF18 TM4SF20 TM7SF2 TM7SF3 TM9SF3 TMBIM1 TMBIM4 TMBIM6 TMC4 TMC5 TMC7 TMCC2 TMCC3 TMCO1 TMCO4 TMCO6 TMED10 TMED3 TMED5 TMED8 TMEFF1 TMEM102 TMEM105 TMEM106A TMEM106B
TMEM106C TMEM109 TMEM114 TMEM116 TMEM119 TMEM120A TMEM121 TMEM121B TMEM123 TMEM127 TMEM128 TMEM131L TMEM132A TMEM134 TMEM140 TMEM141 TMEM144 TMEM145 TMEM14A TMEM14C TMEM150A TMEM150C TMEM158 TMEM161A TMEM165
TMEM167B TMEM168 TMEM169 TMEM170A TMEM175 TMEM179B TMEM18 TMEM183A TMEM183BP TMEM184A TMEM184C TMEM185A TMEM185B TMEM186 TMEM192 TMEM198B TMEM200B TMEM201 TMEM205 TMEM208 TMEM209 TMEM213 TMEM216 TMEM219 TMEM221
TMEM223 TMEM230 TMEM231 TMEM232 TMEM242 TMEM243 TMEM248 TMEM255B TMEM256 TMEM256-PLSCR3 TMEM258 TMEM260 TMEM263 TMEM266 TMEM267 TMEM268 TMEM272 TMEM31 TMEM38A TMEM38B TMEM39A TMEM39B TMEM40 TMEM41A TMEM42
TMEM43 TMEM44 TMEM50B TMEM51 TMEM51-AS1 TMEM59 TMEM60 TMEM63A TMEM63B TMEM64 TMEM65 TMEM67 TMEM69 TMEM74B TMEM80 TMEM82 TMEM92 TMEM95 TMEM97 TMF1 TMOD4 TMPO TMPRSS13 TMPRSS2 TMPRSS9
TMSB10 TMSB15A TMSB15B TMT1B TMTC2 TMX1 TMX4 TNFAIP2 TNFAIP3 TNFAIP8 TNFAIP8L2-SCNM1 TNFRSF10A TNFRSF10A-DT TNFRSF10D TNFRSF11A TNFRSF12A TNFRSF13C TNFRSF14 TNFRSF18 TNFRSF21 TNFRSF25 TNFRSF9 TNIK TNIP2 TNIP3
TNK1 TNNI2 TNNT2 TNNT3 TNPO1 TNPO3 TNR TNRC18 TNS1 TNS2 TNS3 TOB1 TOGARAM1 TOM1L1 TOM1L2 TOMM20L TOMM22 TOMM34 TOMM40L TOMM6 TOMM7 TONSL TOP1P1 TOP2A TOP2B
TOP6BL TOPBP1 TOPORS TOR1AIP1 TOR1AIP2 TOR2A TOX3 TOX4 TP53 TP53BP1 TP53BP2 TP53I11 TP53I13 TP53I3 TP53INP2 TP53TG1 TPBG TPD52 TPD52L1 TPD52L2 TPGS1 TPGS2 TPH2 TPI1 TPI1P2
TPM4 TPMT TPPP3 TPR TPRA1 TPST1 TPT1 TPTE2P1 TPTE2P6 TPX2 TRA2A TRA2B TRABD2A TRADD TRAF1 TRAF4 TRAF6 TRAM1 TRAM1L1 TRAM2 TRANK1 TRAPPC1 TRAPPC12 TRAPPC13 TRAPPC14
TRAPPC2 TRAPPC2L TRAPPC3 TRAPPC5 TRAPPC6A TRAPPC6B TRAPPC9 TREH TREX1 TRIB1 TRIB2 TRIB3 TRIL TRIM13 TRIM14 TRIM23 TRIM24 TRIM25 TRIM29 TRIM3 TRIM33 TRIM37 TRIM4 TRIM45 TRIM46
TRIM47 TRIM5 TRIM52 TRIM59 TRIM62 TRIM65 TRIM8 TRIO TRIOBP TRIP10 TRIP4 TRIP6 TRIQK TRIR TRMO TRMT10A TRMT11 TRMT112 TRMT2A TRPC1 TRPC3 TRPC4 TRPC4AP TRPC7 TRPM7
TRPT1 TRPV2 TRRAP TSACC TSC2 TSC22D2 TSC22D3 TSC22D4 TSEN15 TSEN2 TSEN34 TSEN54 TSFM TSGA10 TSHR TSKS TSKU TSLIG3A TSLIG3B TSLIG3C TSNAXIP1 TSPAN12 TSPAN13 TSPAN15 TSPAN16
TSPAN17 TSPAN2 TSPAN33 TSPAN5 TSPAN6 TSPEAR TSPOAP1 TSPYL1 TSPYL3 TSPYL6 TSR1 TSSC4 TSSK3 TSSK6 TTC1 TTC13 TTC14 TTC19 TTC21A TTC21B TTC22 TTC23 TTC27 TTC3 TTC31
TTC33 TTC39B TTC5 TTC7A TTC7B TTC9 TTC9B TTC9C TTF1 TTF2 TTLL1 TTLL11 TTLL12 TTLL3 TTLL4 TTLL6 TTPAL TTYH2 TUBA1B TUBA1C TUBB2A TUBBP5 TUBD1 TUBE1 TUBG1
TUBGCP2 TUBGCP4 TUBGCP5 TUBGCP6 TUFM TUFT1 TULP2 TULP3 TUT7 TVP23A TWF1 TWF2 TWIST1 TWSG1 TXN TXNDC16 TXNDC9 TXNRD2 TYK2 TYRO3 TYSND1 TYW1B TYW2 TYW3 TYW5
U2AF1 U2AF1L4 U2AF2 U2SURP UACA UBA2 UBA6 UBAC1 UBAC2 UBAC2-AS1 UBALD1 UBC UBE2A UBE2D1 UBE2D4 UBE2E3 UBE2G1 UBE2G2 UBE2H UBE2L6 UBE2O UBE2Q1 UBE2Q2 UBE2Q2P1 UBE2QL1
UBE2R2 UBE2T UBE2W UBE2Z UBE3D UBE4B UBFD1 UBIAD1 UBL7 UBN1 UBN2 UBOX5 UBP1 UBQLN1 UBQLN2 UBQLN4 UBR2 UBR3 UBR5 UBR7 UBTD2 UBTF UBXN1 UBXN10 UBXN2B
UBXN4 UCHL3 UCHL5 UCK1 UCKL1 UFD1 UFM1 UFSP1 UGCG UGP2 UGT1A5 UGT2B15 UGT2B17 UHMK1 UIMC1 ULBP1 ULBP3 ULK2 ULK3 UMODL1 UMODL1-AS1 UNC13D UNC45A UNC50 UNC5B
UNC5C UNC5CL UNC79 UNK UNKL UPF1 UPF3A UPK2 UPK3B UQCC2 UQCC4 UQCC5 UQCR11 UQCRB UQCRC1 UQCRC2 UQCRH UQCRQ URGCP URI1 URM1 UROC1 USB1 USF2 USH1G
USO1 USP1 USP12 USP15 USP16 USP2 USP21 USP22 USP27X USP3 USP32 USP36 USP38 USP4 USP42 USP43 USP46 USP47 USP48 USP51 USP53 USP6NL USP8 USPL1 UST
UTP11 UTP14C UTP18 UTP23 UTP25 UTP3 UTP4 UTP6 UTS2B UVRAG UVSSA VAMP4 VANGL1 VAPA VASP VAV2 VAV3 VBP1 VCF1 VCF2 VCL VCP VDAC1 VDR VEGFA
VEGFD VEZF1 VEZT VGLL3 VIM VIP VIPAS39 VIRMA VIT VKORC1 VLDLR VMA22 VMO1 VN1R2 VNN1 VNN3P VPS13A VPS13B VPS13C VPS13D VPS18 VPS25 VPS26A VPS28 VPS29
VPS33A VPS33B VPS35 VPS35L VPS36 VPS37C VPS37D VPS41 VPS45 VPS4A VPS4B VPS50 VPS72 VPS8 VPS9D1 VRK2 VRK3 VSTM2L VSX1 VTA1 VTI1A VTI1B VTN VTRNA1-2 VWA2
VWA3B VWA5B2 VWC2L VWCE WAPL WARS1 WARS2 WASF1 WASHC4 WASL WBP2 WBP4 WDFY2 WDFY3 WDFY3-AS2 WDHD1 WDR18 WDR19 WDR20 WDR25 WDR26 WDR3 WDR31 WDR33 WDR36
WDR38 WDR41 WDR44 WDR45 WDR5 WDR53 WDR54 WDR59 WDR5B WDR6 WDR62 WDR70 WDR73 WDR74 WDR75 WDR82 WDR86 WDR87 WDR88 WDR89 WDR97 WFDC10A WFDC2 WFDC3 WFDC6
WFDC9 WHAMM WHRN WIF1 WIPF1 WIPF2 WIPF3 WIPI1 WNK1 WNT1 WNT11 WNT2B WNT4 WNT7B WNT8A WNT9A WRAP53 WRAP73 WRNIP1 WSCD1 WSCD2 WWC1 WWOX WWTR1-AS1 XCL2
XDH XKR8 XKR9 XPA XPO1 XPO4 XPO5 XPR1 XRCC5 XRN2 XTBD1 XXYLT1 XYLB YAF2 YARS2 YBEY YBX1 YBX2 YBX3 YDJC YEATS4 YIPF6 YJEFN3 YJU2 YKT6
YLPM1 YME1L1 YOD1 YPEL2 YPEL5 YRDC YTHDC2 YTHDF1 YTHDF2 YWHAB YWHAG YWHAH YWHAH-AS1 YWHAZ YY1 ZAR1L ZBBX ZBED11 ZBED3 ZBED6 ZBP1 ZBTB11 ZBTB21 ZBTB26 ZBTB3
ZBTB33 ZBTB34 ZBTB37 ZBTB39 ZBTB42 ZBTB45 ZBTB6 ZBTB7B ZC3H10 ZC3H11A ZC3H12A ZC3H12C ZC3H12D ZC3H13 ZC3H18 ZC3H6 ZC3H7A ZC3H7B ZC3H8 ZC3HAV1 ZC3HC1 ZCCHC12 ZCCHC17 ZCCHC18 ZCCHC3
ZCCHC4 ZCCHC8 ZCCHC9 ZCWPW2 ZDHHC11 ZDHHC12 ZDHHC13 ZDHHC16 ZDHHC17 ZDHHC18 ZDHHC22 ZDHHC24 ZDHHC4 ZDHHC6 ZDHHC7 ZDHHC8 ZDHHC8BP ZEB1 ZEB1-AS1 ZEB2 ZEB2-AS1 ZFAND2B ZFAND4 ZFAND5 ZFAND6
ZFAT ZFC3H1 ZFHX3 ZFP14 ZFP3 ZFP30 ZFP36L1 ZFP36L2 ZFP42 ZFP62 ZFP64 ZFP91 ZFP91-CNTF ZFPM1 ZFR ZFTA ZFTRAF1 ZFX ZFYVE1 ZFYVE16 ZFYVE28 ZFYVE9 ZGPAT ZGRF1 ZHX1
ZHX1-C8orf76 ZHX2 ZKSCAN2 ZMAT3 ZMYM2 ZMYM3 ZMYM4 ZMYM5 ZMYND10 ZMYND12 ZMYND19 ZMYND8 ZNF107 ZNF114 ZNF133 ZNF134 ZNF138 ZNF14 ZNF140 ZNF142 ZNF148 ZNF165 ZNF174 ZNF18 ZNF180
ZNF184 ZNF185 ZNF2 ZNF20 ZNF205 ZNF212 ZNF217 ZNF219 ZNF22 ZNF22-AS1 ZNF221 ZNF224 ZNF225 ZNF227 ZNF23 ZNF230 ZNF235 ZNF248 ZNF25 ZNF250 ZNF251 ZNF253 ZNF256 ZNF266 ZNF268
ZNF274 ZNF276 ZNF277 ZNF280A ZNF280C ZNF281 ZNF282 ZNF284 ZNF3 ZNF302 ZNF317 ZNF319 ZNF324 ZNF335 ZNF337 ZNF34 ZNF341 ZNF345 ZNF346 ZNF354A ZNF354B ZNF354C ZNF362 ZNF365 ZNF367
ZNF383 ZNF384 ZNF385A ZNF385D ZNF394 ZNF398 ZNF41 ZNF416 ZNF417 ZNF419 ZNF420 ZNF425 ZNF429 ZNF433 ZNF438 ZNF439 ZNF440 ZNF442 ZNF443 ZNF446 ZNF449 ZNF45 ZNF460 ZNF462 ZNF473
ZNF473CR ZNF48 ZNF480 ZNF485 ZNF487 ZNF490 ZNF491 ZNF497 ZNF503 ZNF503-AS2 ZNF507 ZNF511 ZNF512B ZNF517 ZNF518A ZNF521 ZNF525 ZNF527 ZNF540 ZNF541 ZNF544 ZNF548 ZNF549 ZNF551 ZNF552
ZNF554 ZNF555 ZNF564 ZNF566 ZNF568 ZNF572 ZNF573 ZNF576 ZNF580 ZNF584 ZNF585A ZNF585B ZNF589 ZNF592 ZNF593 ZNF594 ZNF595 ZNF598 ZNF600 ZNF605 ZNF607 ZNF611 ZNF613 ZNF616 ZNF618
ZNF620 ZNF622 ZNF627 ZNF638 ZNF639 ZNF648 ZNF670 ZNF670-ZNF695 ZNF674 ZNF675 ZNF681 ZNF684 ZNF687 ZNF691 ZNF692 ZNF697 ZNF7 ZNF70 ZNF700 ZNF701 ZNF702P ZNF703 ZNF706 ZNF707 ZNF718
ZNF737 ZNF738 ZNF740 ZNF746 ZNF747 ZNF750 ZNF75A ZNF761 ZNF763 ZNF764 ZNF765 ZNF767P ZNF768 ZNF771 ZNF772 ZNF775 ZNF777 ZNF778 ZNF783 ZNF785 ZNF786 ZNF788P ZNF79 ZNF790 ZNF791
ZNF804A ZNF804B ZNF805 ZNF808 ZNF814 ZNF821 ZNF827 ZNF829 ZNF83 ZNF833P ZNF839 ZNF843 ZNF860 ZNF92 ZNHIT1 ZNHIT2 ZNHIT6 ZNRD2 ZNRF1 ZNRF2 ZNRF3 ZPBP ZRANB2 ZSCAN10 ZSCAN2
ZSCAN20 ZSCAN21 ZSCAN25 ZSCAN29 ZSCAN32 ZSCAN5B ZSWIM6 ZSWIM7 ZW10 ZXDB ZXDC ZYG11A ZYX ZZZ3

Set: CTCF_MCF-7_hg19_8
